ascospore-type prospore membrane formation
Saccharomyces cerevisiae S288C, Gene Ontology annotations

The process in which the nascent membrane forms at the meiotic outer plaque and grows until closure occurs and forespores, or prospores, are formed.

Identifier: GO:0032120
Synonyms: forespore membrane biosynthesis; forespore membrane formation; FSM assembly; FSM biosynthesis; FSM formation
Parent terms: is a developmental process involved in reproduction; is a cellular component assembly involved in morphogenesis; is a membrane assembly; is a meiotic cell cycle process; part of ascospore-type prospore assembly
Child terms with annotated genes: spore membrane bending pathway (3)
Aspect: biological process
Evidence codes: IBA biological aspect of ancestor; IEA electronic annotation; IGI genetic interaction; IMP mutant phenotype

Genes annotated directly (16):
- CWP1 (Cwp1p): involved in, IGI with SMA2 PMID:18756268
- SPO21 (Spo21p): involved in, IGI with MPC54 PMID:10899120; IMP PMID:10899120
- SMA2 (Sma2p): involved in, IMP PMID:11470404
- SEC2 (guanine nucleotide exchange factor SEC2): involved in, IMP (part of sporulation resulting in formation of a cellular spore) PMID:29293994
- SMA1 (Sma1p): involved in, IMP PMID:11470404; IMP PMID:16148007
- SSP1 (Ssp1p): involved in, IMP PMID:11742972
- SPO73 (Spo73p): involved in, IMP PMID:26605945; IMP PMID:27303688
- VPS13 (membrane morphogenesis protein VPS13): involved in, IMP PMID:22442115; IMP PMID:26605945
- GIP1 (protein phosphatase regulator GIP1): involved in, IMP PMID:29046399
- ATG26 (sterol 3-beta-glucosyltransferase): involved in, IGI with SMA2 PMID:18756268
- SPO1 (putative carboxylic ester hydrolase): involved in, IGI with SPO71 PMID:22611022; IMP PMID:22611022; IMP PMID:26605945
- SPO71 (Spo71p): involved in, IMP PMID:22611022; IMP PMID:24036347; IMP PMID:26605945; IMP PMID:27303688; 2 more
- MPC54 (Mpc54p): involved in, IGI with SPO21 PMID:10899120; IMP PMID:10899120
- YSW1 (Ysw1p): involved in, IMP PMID:19465564
- ADY3 (Ady3p): involved in, IMP PMID:11742972
- MSO1 (Mso1p): involved in, IMP PMID:16030256

Further genes annotated to more specific terms (1):
- SPO19 (Spo19p)
